Organism: Homo sapiens
Source: ChIP-Atlas target genes
Method: ChIP-seq peaks within 1 kb of the transcription start site, averaged over public experiments; at most 1,000 genes are listed

Genes ranked by mean peak score (915):
NPAS4, XKR7, IQSEC3, MTRNR2L2, HTR5A, MTRNR2L8, CELSR3, RANBP3, RAB37, L1CAM, CHGB, TTLL12, GLRA1, LHFPL5, BARHL1, CDIP1, CPLX2, PTPRS, EPHA10, LEMD3, SNAP25, EVI5, UNC80, HEMK2, OGDHL,
HMGA1, SST, KLF11, RBM28, SLC7A6OS, PRMT7, ANKRD36, ANKRD36C, CCDC92B, RFC1, NPPB, WDR36, NTSR2, MAPK8IP2, HPCA, PMVK, ABCA3, KDM3A, SAYSD1, H4C12, GCFC2, FAM227B, DTWD1, PTPRN, USP14,
HBQ1, ANK1, CPQ, PMS2, AIMP2, PCNA, HDAC2, ODC1, EPM2A, EBAG9, STX16, NBPF1, RNF130, PET117, KAT14, AATF, E2F6, HECTD1, VPS29, RAD9B, STMN3, NET1, ZCCHC7, SRRM3, CDK5RAP1,
SRSF6, VRK2, CACYBP, TMEM106B, RMND5A, USP37, UBE2Q1, CNOT9, FANCL, OPA1, DTD2, MFF, ITPRID2, POLE4, PRMT5, DNAJC11, CMTR2, DHDDS, UTP11, TMEM242, ZFYVE27, TUBGCP3, PTP4A2, NOC3L, PIK3R3,
H4C11, CDC16, PRKDC, MCM4, C10orf88, MARCHF4, PHF20, NDUFAF5, ESF1, DNAJC6, HES3, MRPL3, MED23, HEATR5A, AKAP10, UBE2D3, CISD2, NEURL2, LRRC59, FMNL3, CTSA, WDR35, DHRS4L2, RABGGTA, KATNA1,
THNSL1, TRIP4, ABCC6, MED31, C17orf100, USPL1, HMGB1, TOMM5, POLR2J3, GRM1, GTF3C3, GRIA2, TINF2, RANBP2, RSPH3, HDAC4, CDK5RAP3, DNAH14, ZNF292, TMEM186, PMM2, AP3S2, DCP1A, KIZ, DHX40,
TSEN54, TMEM230, CASKIN2, SNRPB2, CLK1, NANP, FBXL17, RAD50, FRA10AC1, STX18, XYLB, SLC25A21, HS3ST2, CENPA, TFRC, IARS1, SLC39A3, VTA1, TCAIM, NMBR, LCLAT1, DSTYK, CNTRL, C5, NPM1,
MMP24, ZC3H6, DHRS2, SCGN, CYB5R4, CHGA, MBIP, STAT3, CASC3, ACAD9, ATP5F1E, LIMS1, CCNC, CCDC83, SPOP, CRNKL1, CFAP61, THUMPD2, SUPT3H, DCLRE1C, CISD1, FAM177A1, CERS6, ARL6IP1, RPL31,
MRPL44, SRSF7, ZNF337, TSLIG3B, VGF, TRPC4AP, SNX5, SEC62, PDE1C, MGME1, NDUFAF1, MRTFB, MTHFD1, MPHOSPH6, LOC112694756, CNPY3, CHRM4, CCDC66, SCRT2, TRIM26, KIAA1958, HSDL2-AS1, PSMD3, GADD45A, RPL10A,
KCNK12, MOB4, KANSL3, USP4, CHRNB2, SCFD1, H1-2, AP3S1, ALKBH2, TMEM181, SLC3A2, MNAT1, GOPC, VWC2L, CSTF1, AURKA, DCAF10, TASOR, GPR6, TRIM44, SLC12A5, RBKS, H4C15, H4C14, BABAM2,
TIPIN, ZNF670, NEK9, CEP295, ZNF391, TM9SF1, SRSF1, ENOSF1, PODXL2, DPY19L4, MZT2A, GNE, ZNF248, SVOP, OSBPL8, AIP, ZNF451, PPP1CB, RGPD8, RGPD5, GRM2, SEZ6, AK2, TOX4, RAB2B,
LTV1, G2E3, PIGF, FBXO4, CRIPT, TBC1D32, SLBP, AP3B2, ATIC, NUF2, NAA20, CRH, AEBP2, TAF5, WFDC3, SMC2, DNTTIP1, THOC3, PCYOX1, TUBA1B, RPGRIP1L, FTO, EIF3B, MSL2, MSH5,
ENO1, CPPED1, COPS7A, LRRC61, CKLF-CMTM1, CKLF, CFAP418, ACTR3C, H4C2, CTNNB1, TACO1, SCAPER, CD320, ZNF23, FAAH, UBR2, SNRPB, EFCAB13, TMEM14A, LMCD1, H3-3B, TOMM70, RSRC1, LNP1, WDR27,
RAB10, PHF3, MIA2, C6orf120, AHI1, RPS6, NRSN1, LRRC37A3, H2BC5, TMA16, TATDN3, NSL1, SPMIP6, BCL7B, ATP5MC3, MRPL45, EIF2AK3, THUMPD3, RFC4, NME1-NME2, NME1, HNF4G, DIABLO, SAR1B, SAP30,
PNPT1, PLD6, PDHB, MAT2A, ASCC3, AAR2, TTI1, RPRD1B, COMMD1, CCT4, M6PR, KLRG1, H4C3, CIMIP6, ZNF473, VRK3, TVP23B, TEFM, FEM1C, XKR9, WDR53, PMS1, ORMDL1, LACTB2, GEMIN2,
FBXO45, EXD2, DCAF8, ADK, IFT56, SUPT7L, STK25, SLC4A1AP, NADK2, CFDP1, ZNFX1, TCAF1, CDCA7, SREK1IP1, NOB1, ITFG2, FLRT3, CWC27, APOA2, PHF1, NSA2, GFM2, DCP1B, TTPAL, TCFL5,
SERINC3, RPTOR, H3C3, H2BC17, H2AC17, C14orf119, ACIN1, TANK, SULT1A1, SOD1, RTTN, NSUN5, FANCF, ACSL3, ZNF843, XKR4, GZF1, ABRAXAS1, RPF2, NELFA, HBS1L, COG7, CALM2, ANKRD36B, PREPL,
PIMREG, CAMKMT, XRN2, CDC50A, NRL, NOP14, HINFP, HEXIM1, GRK4, GNG4, EIF2B3, DCAF11, ARFGAP3, SEC23A, PALS1, HMGCS1, ESCO1, MTRFR, RRN3, RNF227, NHEJ1, LATS1, ITPR1, ZNG1F, ZNG1E,
ZNG1C, GLS2, SULT6B1, RPLP1, NPRL2, GMCL1, FOXN2, DDX1, CYB561D2, CWC25, CEBPZOS, CDC5L, URGCP, UBE2D4, HACD2, FITM2, EIF2D, DAG1, ACYP2, VPS25, NUP62, IL4I1, CALM1, ATF5, TCERG1,
PSMD7, MIPOL1, HES6, TIGD1, TBCD, STK4, SIAH1, RIF1, H4C5, EIF4E2, DYNC1I2, CHORDC1, PLEKHM3, HM13, ASNSD1, ASDURF, SLX1B, SLX1A, SLC44A1, POLR3E, PLAG1, LAMTOR5, HASPIN, COQ8A, CHCHD7,
BOLA2B, BOLA2-SMG1P6, THADA, SMIM26, SFPQ, PTCD3, POLR1A, HMGCR, ELOVL3, COPB1, CEBPZ, C2orf42, USP53, TRPM7, NSFL1C, NR1D1, NDUFA6, EFTUD2, COG6, DNAAF19, ANAPC11, ALYREF, WASHC5, SRP54, SCAF11,
PSMA1, POU2F1, PDE3B, NSMCE2, TMEM237, PSMD12, PRMT2, LGMN, KRI1, H1-4, RIMOC1, ATP5F1B, ZNF567, TRAK2, STRADB, SHQ1, SCG3, PRDX1, NUBP1, THUMPD1, MRPS5, ERN1, CHCHD2, ZNF180, SCOC,
NOL7, NDUFS7, NAE1, FAM185A, ADISSP, ANO10, AKAP9, ACTR2, ABHD5, ZNF529, USP42, SNX14, SNRPE, RRP1B, RALGAPA1, LUC7L, HSF2BP, KICS2, ABCB6, ZKSCAN8, XRRA1, TSPYL1, DYNLT4, SPCS2, NXT1,
EAPP, DSE, COMMD9, IFT38, CCDC88A, BTBD19, WDR33, SGTA, RPS15A, LDAH, H3C2, EIF4A3, CCDC138, SEC11A, QTRT1, MRPL16, HELB, GINS1, GDAP1, EIF3CL, EIF3C, ZNF84, UCHL3, SMAD2, SDHAF3,
RBM7, GSTA4, GNPDA2, FUS, COMMD6, C11orf71, BRMS1L, AXIN2, ATR, SEC61B, PTDSS1, POLR3B, PAQR4, NDUFS3, MTERF3, MOCS3, MICU2, L3HYPDH, KBTBD4, JKAMP, DPM1, DMTF1, COX10, CLTC, ALG2,
AKAP11, WDR48, SCN11A, RPL5, RNF187, PGRMC2, ATP5MC2, TSTD2, TRIM8, SF3B5, SEC63, RIOK2, RILPL1, RBBP9, POLR2D, PCNX4, NCBP1, KAT7, CC2D2B, WDR45B, RPAP3, RBBP6, PSMD14, PITRM1, MDP1,
MAP2K2, HIRIP3, DNMT3A, CETN3, BCAT1, TBC1D13, SPRED1, SPNS1, MAN1A1, QTMAN, GOT2, DNAJA2, CFAP410, ABT1, RFX3, PARP4, ORC4, MBD5, KCTD2, FOSL2, DNA2, ATP5PD, SMPDL3A, SLC38A4, SF3B6,
RAB5IF, PPP3R1, PCIF1, NCAPH2, NABP1, LMF2, KDM8, FAM228B, CITED2, YAE1, TBCK, RPS7, RABL2B, NAT10, MTHFD2L, MRPL53, HMGN3, CCNL1, AIMP1, TMX4, TMEM169, TBL3, PPIG, PECR, NDUFA12,
ZNG1B, ABCA5, UBB, TRMT11, PTGES3, POLG2, MRPL40, HIRA, H3C10, GINS3, EPS15, DUS1L, CYB5B, COX18, TMF1, LRRC58, GTF3C4, DDX31, APMAP, STAU1, SIRT5, PSME3, POLR1B, OSTC, MTF2,
MRM3, GLOD4, FTCDNL1, FAM174A, DDX27, ZNG1A, ZNF202, TMOD3, MAPK14, DNAJC10, CDC27, AP1AR, ANKAR, AGPS, YTHDC2, WDR43, TOMM34, TF, RIOK1, RBM18, PSMF1, NHLRC1, MRRF, EIF1, CAGE1,
BLOC1S5, ATG5, ALKBH3, USP30, TTC23L, TM2D1, RAB11A, NPEPPS, NEK1, MXD1, FANCD2, EXD1, CHP1, ATAD2B, ZCCHC3, THOC1, RSRP1, COPS8, ALG1, CYCS, CHEK1, PGCKA1, MTIF2, DYNC2LI1, CRBN,
CENPC, ZSCAN5A, MSH2, MCUR1, ACTR5, TIMM23, SMIM15, RGPD6, LRP2BP, DDX39B, ANKRD37, AKR1A1, HEXA, EEF1AKMT1, TFAM, NDUFB2, MRPS18C, KCTD5, IL1RAP, HELQ, HAUS4, GCA, COX20, CLN5, CD302,
CCDC125, AMMECR1L, SGF29, PGGT1B, PEX3, DNAJC19, DKK1, DIMT1, CEP192, ADAT2, TPMT, PKIG, NUP153, MAGOHB, KDM1B, ADSL, VPS16, TRIP11, SPOUT1, POLK, PCED1A, HINT3, CERT1, BNIP3L, DYNLT2,
SURF6, SLC39A8, MFAP3, FAM114A2, ERMARD, EIF2S2, DDX19A, ZNF219, TRA2A, TMED4, TIA1, TGFBRAP1, NUS1, NUP107, COCH, BLCAP, SLC38A1, PUM2, PIK3C3, PCMT1, NDUFAB1, THAP5, STARD3NL, SDHAF4, RPAP2,
NCOA5, NAGK, GLMN, DNAJB9, RPS3A, INTS12, GSTCD, GOSR2, EXT2, PCSK9, ZCCHC9, VPS35, STT3B, PSMA6, MTERF1, MRPL24, MRNIP, SRSF3, SGCE, PEG10, MRPS16, ERCC4, COMMD2, RPL21, HMGN4,
GPN1, CCDC121, UGP2, SLC9B1, SEC23B, RASA1, NAPB, IVNS1ABP, VAMP4, TMEM263, TMEM115, SUMF1, PDRG1, MRPL58, LANCL1, IST1, SPATA7, NAA25, MRPS31, KLHL12, DUS4L-BCAP29, DUS4L, COG5, MRE11, FN1,
ARL1, ANKRD49, MMADHC, GDF5, FAM234B, CEP250, TTC32, HNRNPD, ELMOD2, PAQR9, ORC2, NFKBIA, DRG1, H2BC8, H2AC8

Factor: ZNF251 (zinc finger protein 251)
